# cellular heat acclimation

Organism: Gallus gallus
Source: Gene Ontology annotations
Aspect: biological process
Evidence codes: IBA biological aspect of ancestor; IEA electronic annotation

Any process that increases heat tolerance of a cell in response to high temperatures.

Genes annotated directly (2):
- HSBP1 (heat shock factor binding protein 1): involved in, IBA
- RBBP7 (RB binding protein 7, chromatin remodeling factor): involved in, IEA

Identifier: GO:0070370
Synonyms: cellular thermotolerance
Parent terms: is a heat acclimation; is a cellular response to heat
